Pathway: niacin metabolic pathway
Species: Homo sapiens
Database: Rat Genome Database Pathway Ontology annotations
Description: Those metabolic reactions involving niacin, also known as nicotinate, vitamin B3 or vitamin PP - a water-soluble vitamin. Niacin represents an essential nutrient and is also a precursor of NAD through a salvage pathway. Niacin is among the few vitamins humans can synthesize.
Identifier: PW:0001010
Parent terms: is a metabolic pathway of cofactors, vitamins, nutrients
Evidence codes: EXP inferred from experiment; IEA electronic annotation

Genes annotated directly (1):
- NMRK1 (nicotinamide riboside kinase 1): EXP from SMPDB

Genes annotated directly: EXP from SMPDB; IEA from KEGG (13):
- AOX1 (aldehyde oxidase 1)
- BST1 (bone marrow stromal cell antigen 1)
- ENPP1 (ectonucleotide pyrophosphatase/phosphodiesterase 1)
- NADK (NAD kinase)
- NADSYN1 (NAD synthetase 1)
- NAMPT (nicotinamide phosphoribosyltransferase)
- NMNAT2 (nicotinamide nucleotide adenylyltransferase 2)
- NNMT (nicotinamide N-methyltransferase)
- NNT (nicotinamide nucleotide transhydrogenase)
- NT5C2 (5'-nucleotidase, cytosolic II)
- NUDT12 (nudix hydrolase 12)
- PNP (purine nucleoside phosphorylase)
- QPRT (quinolinate phosphoribosyltransferase)

Genes annotated directly: IEA from KEGG (11):
NMNAT1, NT5C1A, NAPRT, CD38, NT5C1B, NT5C, NT5M, ENPP3, NMNAT3, NT5E, NT5C3A
